Organism: Mus musculus
Source: Gene Ontology annotations
Aspect: biological process
Evidence codes: IMP mutant phenotype

Genes annotated directly (2):
- Amer1 (APC membrane recruitment 1): acts upstream of or within, IMP PMID:21571217
- Six2 (sine oculis-related homeobox 2): involved in, IMP PMID:17036046

Further genes annotated to more specific terms (5):
- Tcf21 (transcription factor 21)
- Wnt4 (WNT family member 4)
- Pax2 (paired box 2)
- Osr1 (odd-skipped related transcription factor 1)
- Stat1 (signal transducer and activator of transcription 1)

GO term: mesenchymal cell differentiation involved in kidney development
The process in which relatively unspecialized cells acquire specialized structural and/or functional features that characterize the mesenchymal cells of the kidney as it progresses from its formation to the mature state.
Identifier: GO:0072161
Parent terms: is a mesenchymal cell differentiation; is a cell differentiation involved in kidney development; part of kidney mesenchyme development
Child terms with annotated genes: metanephric mesenchymal cell differentiation (5)
